# Progeria associated lipodystrophy

Organism: Homo sapiens
Source: Harmonizome dataset WikiPathways Pathways 2024
Set type: pathway
Association: protein-pathway associations from curated pathways
Measurement: association by literature curation

Genes (22):
BANF1, KCNJ6, FBN1, SMAD3, ZMPSTE24, WRN, PPARG, POLD1, ICMT, LMNB1, RECQL, LMNB2, TGFB1, SPRTN, PARP1, FFAR3, SMAD4, MUCL3, SMAD2, LMNA, FNTA, INS

Link: https://www.wikipathways.org/pathways/WP5103.html
